# periventricular stratum of r2Lim

Organism: Mus musculus (genes given as human orthologs)
Source: Harmonizome dataset Allen Brain Atlas Adult Mouse Brain Tissue Gene Expression Profiles
Set type: tissue
Association: gene-tissue associations by differential expression of gene across tissues
Measurement: gene expression by in situ hybridization

High expression (718):
ODAM, COBLL1, STX17, SYCP2, SOX5, DPP7, GLB1, TADA2B, GRK2, COX11, EVX1, TCN2, FEM1B, RSPH14, SRSF9, TSPAN32, SARAF, ATG2B, APMAP, BMP6, COL9A2, ZNF397, SPATA24, CEPT1, GLRA2,
CHRNA7, SDAD1, FAM227A, DBH, CBFB, JADE2, COL11A2, PCDHGA3, LOC728392, EMX2, GPX2, FNDC8, SV2A, SPTSSA, MROH9, DFFB, KRT18, RABGAP1, MAST2, SLC35G2, SLC23A3, PNKP, LRRC47, DNAJC25, COX7B,
ATP13A2, SGO1, ZFYVE16, PARN, BOLA1, GABPB1, DISP1, ADPRM, SNRPB2, NHLH2, DNAH14, OVGP1, FLII, UQCRFS1, ONECUT1, CCDC181, LIPT2, TAB3, SIRAL2, ASB1, TNFSF13, ING3, AGR3, TMPRSS11A, ZNF276,
MINAR2, AP3M1, CLINT1, USP39, DSTYK, BLOC1S1, CCDC89, SLC28A3, CRIP3, NSG1, TLN1, KPNB1, SHOC2, ZNF628, TCTA, NOL7, EXOC4, TMED10, CYB561, WRAP53, RLN3, IFT43, C4orf17, CCT2, DMRTA1,
DDX3X, TC2N, MYBPH, C1QB, VPS4B, GPA33, ALKBH1, EYA2, TYMP, PRKAR2A, SACK1C, PSMB6, FBXL19, MCRIP1, IFT22, FABP1, NAE1, BTBD7, TMEM87B, GTF2E1, SLC6A2, TMEM61, ECI1, FAN1, MEA1,
STX16, NUP54, ISM1, AP1G1, TMEM192, DSG2, TRMT112, IRX3, PCM1, RTL5, GARNL3, CHCHD1, UBA2, PKD2L1, VEGFB, SERAC1, LIPN, SPATA32, GHRL, SDHAF3, TSPAN33, DNAI4, SNAP29, LRRC46, SPAG4,
LIN28B, ALKBH5, CHUK, CCDC138, ATRIP, YIPF6, IGFBP2, IFT81, LOC101928761, RP2, KLHL9, SMG7, WASHC5, APBA3, PREP, CHCHD4, GOLGB1, QNG1, HNRNPA2B1, CAND1, C20orf173, CA5A, GMPPA, EGFLAM, KIF17,
TMTC3, RPS16, ZNF142, FKRP, EEF1A1, EIF3K, RAB7A, CTSV, PLAC8, BCAM, REL, PTGR2, USP29, TYW3, LAMB1, PTK6, LEMD3, CA14, SMPDL3A, TRMT2B, DCAF11, ATP8B1, PTPN23, TMEM165, CDV3,
ANKS3, RNF217, KLF6, NMNAT2, C4orf51, FOXA3, AKR1B1, TMEM212, GABPA, IFT70B, SAXO4, TRIM66, ADORA3, GPALPP1, PBXIP1, HDGFL3, TBPL2, MUL1, FBXL2, ADD2, C14orf119, EIF1AX, GKAP1, TMEM204, SNTB1,
SURF4, SF3B2, ISCA2, TGFBR2, HEXA, BBS5, ZWINT, TAFA5, CFLAR, TECRL, RNF166, ATG2A, FAF2, NAP1L3, ZFX, UCHL3, CRISP1, GRIP1, NIPSNAP1, HCRTR1, ZNF235, TSKU, PRPF40B, CPT1A, ZEB1,
SOSTDC1, TINAG, TFF3, RAB34, FBXO41, KDM4D, VAMP4, GPATCH8, RBL2, CCDC158, MICALL2, HYOU1, MTHFD2L, NAGK, OR4N5, PM20D1, CLPTM1, SREBF2, STARD4, NODAL, ZNF180, ELAVL1, TRAPPC8, CD82, CGREF1,
ALDH5A1, SC5D, HDAC3, CYP2S1, LAMC3, ZUP1, NUDT16L1, ATAD3A, GTF2A1L, KRT82, PIM2, RAB33B, UTP3, CAB39L, TBC1D2, CASP9, ZNF275, TAFAZZIN, EPM2A, RRP15, STXBP2, CAPN15, CCT7, CMA1, GNG5,
PRKDC, COMTD1, KLHL38, SCAP, AMT, IGFALS, INSIG1, MRPL35, HDAC10, WIPI2, OSGIN2, CCT5, SNX30, GCNT2, VAMP3, PJA1, SRSF3, NFRKB, EGFL8, NPLOC4, TEX9, MIEF1, CLEC12B, RAB3GAP2, CHID1,
CRIPT, FAM181B, RAB26, TMEM201, IGF1, ERMARD, USP22, HADHB, PYGM, SS18, TMEM243, ACADL, CREBL2, EMB, FRMPD1, ACACA, SLC16A6, CLEC5A, PTCHD3, SKIC3, GSTO1, CHURC1, ADCY3, TM2D2, TRIM14,
METTL15, XRRA1, SLC31A1, NUP153, INO80D, HM13, HOXC9, NDRG2, WDR20, IGSF5, TOB1, UBR4, PSME3IP1, PLIN2, ZNF329, SDK1, IDH1, MGRN1, TMED3, ELAPOR2, DESI2, CPNE1, ADH1C, RFXANK, PHYKPL,
ZFTRAF1, HSF5, HMX1, USP7, CLDN1, FSTL5, GRK4, MFSD12, PAX7, RAC3, MID1, KCNK9, LY6G5B, POLR3K, ARHGEF15, RAB22A, RABEP1, DYNC2LI1, WFDC2, MECP2, TCAIM, CRAMP1, MGARP, SERPINF1, RCN2,
C2orf42, UBE2L3, ELF3, SRI, DISP2, NELFB, SUPT16H, ZNF664, NOM1, ALDH1A3, CAND2, PALM2AKAP2, RTL4, FIBIN, TM2D3, PRDM9, MAST4, PRKRA, CCDC97, GALC, ANKS1A, RHOA, SPA17, OR51A7, GAB1,
TJP3, JAG2, NSD2, MRGPRG, COG5, HIGD2A, KLHL22, TMEM72, MAP4K2, SPAG6, RRAGA, OOEP, PALS2, SEC16A, RPL35, IRF4, STK39, TMEM65, COPS6, KCNE3, FAM216B, CHFR, LIG3, LIN7C, CYP4F2,
PGRMC2, AEN, CD180, FRMPD4, CDH13, SSR1, HGS, RGS13, CSGALNACT2, MGAT4B, MAP4K4, SLC25A39, MS4A5, S100A9, SACK1D, SEMA3B, IGDCC4, RBM14, OLFM2, PSD, DHX36, SELENON, RUSF1, NDC1, ZNRD2,
DMAC2L, PCDHB1, RIT2, MAEL, TRIM24, GARIN5A, DGKQ, MSGN1, MAP3K2, RCL1, LYPD8, PPCS, SNRPD3, IBTK, SUPT4H1, PHOX2A, RANBP1, SUSD2, OR6F1, PABIR1, ALDH4A1, OR5A1, TBATA, CDH8, NSDHL,
ATL3, MACO1, AZIN2, PGPEP1L, VCAM1, PEX11G, NECAP1, CCDC125, DDX21, C20orf141, PALMD, MAOA, TRAF7, HIF1A, CLK2, SNX32, KIAA1191, UCK1, RP1, RIDA, NEIL1, KIF2A, AMPD2, AZGP1, HGH1,
NPC2, ZFP69, RNF14, TPPP2, NTSR2, PRSS21, CIB1, CCT4, DRAM1, IL10RB, TM9SF4, NAT2, TTC12, CFAP100, GALNT2, URI1, KDM2A, TMX1, ARMCX5, KLHL27, GOT1L1, UGT1A6, PITPNM3, DMRTB1, AURKA,
ZSCAN26, CES4A, MICB, ST8SIA4, LAMA5, BPIFB2, MTRF1L, IGF2R, TPD52, CPNE5, LIN9, RIC8A, BBS1, DECR2, ACY3, CPEB2, PARP4, CPNE3, RLIM, SPCS2, TANGO6, MAVS, ANKRD34A, CHRAC1, SCGN,
TGS1, MSX1, PMEPA1, EPGN, EBPL, GNPDA2, DVL1, TECR, NMNAT1, HSD17B12, CACFD1, BBOF1, XIAP, PRKAR1B, CKAP4, SLCO6A1, MIA, AGAP3, DCDC1, SAYSD1, STX7, RPL15, IRGQ, SEC23A, UNKL,
DDX5, NBAS, MTERF3, KMT2A, DCUN1D5, PEX11B, ST8SIA3, METTL26, MKKS, MOCS2, LAYN, MYO1E, ABCB8, C1orf50, NBR1, LRRC24, FBXO33, LMO1, ASB14, RNF103, KANSL3, TYSND1, BMP8A, PEX26, TMEM225,
FOXP4, CYP2C18, CLCN7, RBM12B, PBDC1, DNAAF9, DIP2C, EIF2S2, LARP4, RAVER1, STEAP4, CA9, EBF3, STX12, FADS2, DDX11, CLIC3, SMCO1, SYN2, RGS17, SHKBP1, TP53I13, SH3GL1, CEBPG, RANBP6,
HDAC11, RPL28, NAPG, COPRS, PLXNB2, PTDSS1, ASAH1, SCTR, ALOX12, FLNA, SLC4A5, INSYN2A, ZNF585A, BTD, MSMO1, TMEM62, MAP9, PRODH2, HUWE1, ESD, ASB5, PDIA6, SPX, DPY19L1, PIF1,
AGBL2, RPS2, CLMB, SLC2A1, NDUFA7, MRPL49, CHMP6, CNOT9, RPS27A, POU2AF3, NT5C3B, ELOVL7, TRAP1, SPRY3, VLDLR, OR10Q1, ANXA7, DGKA, RIMOC1, MOB4, SLC39A9, CRAT, ZNF688, MRPS10, KIF22,
VWA5B2, ERO1A, PTPN14, BOD1L1, TBC1D9B, THOC5, PSMB9, OCA2, RYR3, LAX1, TOR1AIP1, FBXO28, CISD1, DSC2, PPY, ATP11A, CFAP126, WDR77

Low expression (479):
TTC8, IL2RB, PPP1R9B, PAN3, RAB27A, CZIB, INF2, ZDHHC4, GOLT1A, EEFSEC, MFAP2, PLA2G15, OR1I1, BCL2L11, CSNK2A1, AADAT, PRSS23, GABRA5, KNG1, GTF2E2, KRT1, DUOXA1, CDC20, SMG5, ZNF623,
FGD2, NFYB, TMA16, SUSD6, RARS1, VPS37C, SPMIP3, VRK2, ERN1, SORT1, ZCCHC24, PACRGL, ZNF148, IL36B, ATP6V0C, CBX2, C19orf25, PAH, ICAM2, AP5M1, ZPR1, CDH19, RPS6KB1, KIF2C, COL12A1,
FEM1A, ILKAP, SMC4, CDK19, POLR3H, MTX1, MDFIC, APPBP2, DERL2, PPM1D, CXCL13, PFAS, RHEBL1, RASL10A, LPAR4, SSTR4, ECSIT, MIOS, ZMAT5, TEX55, ITGAM, GPR152, PARP9, CCR5, SIRT5,
EPN2, EIF4EBP2, GET3, ICOS, AREG, EIF2AK3, NCAPH, PP2D1, SPMIP5, MBNL2, FBXO47, NATD1, OMA1, LAP3, MPZL2, TOR1B, ZDHHC6, GRHL1, ISY1-RAB43, CD5, CCDC77, CCDC154, CCHCR1, RBM4B, SPTBN4,
SH2D4B, MED25, GPR155, LDLRAP1, TNXB, HSD17B1, CRABP2, POU4F2, POLR2H, BCL7C, FANCD2, CEP290, RNPC3, TBPL1, EXTL3, KCTD19, ILF2, SCAMP2, VSX1, TRPC6, LCOR, RAD54B, EPC2, NADSYN1, GDF6,
PELI1, ANGPT2, PHF23, ORC5, ST14, DNAJC5G, HTRA4, ZBTB35, A1CF, SEPTIN1, RBM22, SLITRK5, DOCK4, C5orf52, TSGA10IP, PHKG1, TMEM174, TWF1, POLE3, SOWAHD, SHISA4, EHBP1, SRSF11, SNX3, OPRD1,
AGPAT5, NPAS4, SSRP1, SLC9A1, PLXNC1, HEYL, GSC, MRPL12, ZSWIM1, UBA7, TCAP, TRH, EVPL, DHRS11, CLCA1, SBNO2, BTBD2, PRKAG2, MICAL1, SDHAF2, OR4B1, RNPS1, DLG1, LAMC1, TIPIN,
CNGA1, NUMB, RP1L1, HSD3B7, PELI3, HOOK2, ARHGEF25, GPR20, ERBB2, SLC41A1, ACOT12, UBE2I, RNF2, COL7A1, RNF40, ZPLD1, NAB1, MAP7, AQP7, HOXC12, TMEM144, DOK3, SMC5, GDF2, CLCA2,
ZNF426, ARG1, BTBD3, MAIP1, CDC42EP1, EMG1, TEP1, ANKRD2, SPIRE1, PFN3, CDH1, COX10, CIMIP5, TLR6, MYL9, NUDT13, UNG, UPK3BL1, CCR10, SLC25A41, DPYS, KLHL10, MSTN, TRMT10C, MEAF6,
TSPAN14, NOL11, SLC12A4, PRKCH, ZFAND5, UTP6, WFS1, CPSF3, THBD, INMT, GPR150, USP42, ESRP1, TXNL4B, HSPB1, RSPO4, SLC38A11, NCS1, NUTF2, SEMA6B, CRTC2, TASOR, NEURL3, TNFRSF25, ZDHHC13,
G6PC2, METAP2, OTUD6A, FAHD1, NMD3, JMJD1C, GLP2R, GPR34, SYNGR4, ESRP2, B4GALT3, GUCD1, BET1L, ZNF346, TOR1A, CLIP4, NFU1, TAP1, RLBP1, ATAD2, PLEKHG5, ARFIP2, HHIPL2, ZFP41, STC1,
MRGPRX1, MBNL3, RPUSD1, SKP1, EP400, FGL2, UNC45A, FZD1, OXGR1, ACSM3, FAM178B, HIVEP2, PPP1R3F, ZNF22, NHP2, SYCN, LIPG, SGCE, DCTPP1, CRYZ, LOXL4, ZNF32, HORMAD2, EML4, USP43,
PRMT2IP, ARHGDIA, CCNE1, FAM180A, CINP, CREM, NOL3, CHST6, LTF, RFX7, NOP9, NDUFB7, P2RY12, OPN4, MFAP5, SERPINA1, INO80, RAC2, LNX2, ERO1B, NCOA2, MRPS21, CIZ1, PRR3, MEDAG,
SYNJ1, SMC2, EXTL1, DHTKD1, ACTN4, FBXO46, SAA2-SAA4, CGRRF1, PCSK2, SLC44A3, TIAM2, PFDN1, CD4, PROZ, NANP, STN1, SLC35E2B, LPAR3, PLEKHF1, UBL7, HARS2, METRNL, SLA2, TCEAL7, CRISP2,
CSAD, OR8H1, IKZF1, TMEM17, PDE6A, TMEM100, GTF2F2, ETS2, SNED1, TKTL1, FBN2, YIPF4, MAN1C1, FAM174C, CDK2, CD302, FGG, DDIT4, USF3, ACR, AVPI1, METTL22, ATP6V1D, PPP1R7, RMDN2,
RETREG1, TCL1A, TMEM121B, OR52B2, NARS2, CHST4, POLM, SLC6A6, TPP1, PPFIA3, EIF3B, SLC30A1, CD300E, RALY, PPP2R5B, FGFR4, NOC2L, HBS1L, SYNJ2, RBM39, PPIL4, FBP1, HTRA1, SGCA, TBX6,
ELP4, HS2ST1, ITGB3BP, CCNC, C5AR1, VILL, MTERF4, C6orf15, EIF6, OAZ3, DMRT1, TSLIG3C, RGS7, LY6D, UQCC4, GSTA3, THEM5, EGFL6, CRY2, GSX2, F2RL1, HTRA3, RGS14, FGF5, TMUB1,
AADAC, FAM131A, MUTYH, SLCO4A1, MCM5, WNK2, NRROS, APOBEC3B, ADCY2, SGK2, ZFYVE19, B4GALT6, AP5S1, RNASEH2B, DHX32, HIGD1C, DMRT3, SPATA9, MFAP3, TIMMDC1, C14orf39, GALR3, NETO2, KRIT1, REEP4,
FGL1, UHRF1, TIA1, BAZ1B, CTPS2, ORC6, PCDHGB5, HOXC8, TSLIG3A, GRXCR1, FAM78A, SLC68A1, MTO1, GALNT16, IL18BP, ZNF706, ZNF729, DNAJC8, EFNA3, ALKBH6, EFCAB5, PIP4K2A, CRLF1, SMPD4, CLDN19,
DNAAF5, SACK1E, FBXO32, INPP5B
